DNA replication checkpoint signaling
Xenopus laevis, Gene Ontology annotations

A signal transduction process that contributes to a DNA replication checkpoint, that prevents the initiation of nuclear division until DNA replication is complete, thereby ensuring that progeny inherit a full complement of the genome.

Identifier: GO:0000076
Synonyms: DNA replication checkpoint; signal transduction involved in DNA replication checkpoint
Parent terms: is a DNA integrity checkpoint signaling
Child terms with annotated genes: mitotic DNA replication checkpoint signaling (5)
Aspect: biological process
Evidence codes: IEA electronic annotation; IMP mutant phenotype; ISS sequence or structural similarity

Genes annotated directly (6):
- dna2.S (DNA replication helicase/nuclease 2 S homeolog): acts upstream of or within, ISS
- rpa2.L (replication protein A2 L homeolog): acts upstream of or within, IMP PMID:23047005
- rpa2.S (replication protein A2 S homeolog): acts upstream of or within, ISS
- tipin.L (timeless interacting protein L homeolog): acts upstream of or within, IEA; ISS
- tipin.S (timeless interacting protein S homeolog): acts upstream of or within, IEA
- topbp1.L (DNA topoisomerase II binding protein 1 L homeolog): acts upstream of or within, IMP PMID:14525986; ISS

Further genes annotated to more specific terms (5):
ticrr.L ticrr.S prmt5.S wee2.L donson.L
